microRNA set: GO0006357 regulation of transcription from rna polymerase ii promoter
Species: Rattus norvegicus
Database: miEAA, miRWalk GO mature

microRNAs (13):
rno-miR-1-3p, rno-miR-145-5p, rno-miR-146a-5p, rno-miR-27a-3p, rno-miR-27b-3p, rno-miR-29a-3p, rno-miR-30a-5p, rno-miR-30b-5p, rno-miR-30c-5p, rno-miR-30d-5p, rno-miR-30e-5p, rno-miR-34a-5p, rno-miR-9a-5p
